z (zeste)
Drosophila melanogaster, ChIP-Atlas target genes

Method: ChIP-seq peaks within 1 kb of the transcription start site, averaged over public experiments; at most 1,000 genes are listed

Genes ranked by mean peak score (605):
kay, Ntan1, cnc, ORY, mub, chic, sima, Dys, svp, upd2, H15, mam, CG30278, Tollo, FER, Toll-7, ctrip, Esyt2, CG2991, Npc2b, CG46385, nolo, smp-30, jvl, Imp,
psq, knrl, miple2, SNF4Agamma, Naa35, speck, CG7737, cora, Timp, shot, chrb, ct, Cdk4, fwd, KP78b, KP78a, CG32816, Octbeta2R, ush, ZnT41F, brat, caps, AcCoAS, Oscillin, Hsp70Bb,
pdm3, Pde11, lama, CG46456, dpr18, CG12395, vir-1, ome, CG13476, Idgf3, CG43711, CG11050, Sesn, CG46429, raw, Lam, Hel25E, CG6006, kni, hth, scyl, Myc, alpha-Est8, RhoGAP18B, eyg,
His4:CG33909, His4:CG33905, His4:CG33903, His4:CG33901, His4:CG33889, His4:CG33887, His4:CG33885, His4:CG33883, His4:CG31611, His3:CG33866, His3:CG33863, His3:CG33860, His3:CG33857, His3:CG33854, His3:CG33851, His3:CG33848, His3:CG33845, His3:CG33842, His3:CG33839, His3:CG33836, His3:CG33833, His3:CG33815, His3:CG33812, His3:CG33809, His3:CG33806,
His3:CG33803, His3:CG31613, tsh, Cyp9f3, Su(z)2, Glut4EF, Btk, mid, abd-A, Psc, tai, CG1640, spz, dpp, Maf1, pnr, pnt, for, CG12290, CG31431, CG31174, Syp, CG32032, EcR, Eip78C,
srp, glec, CG11629, mtgo, Ugt302C1, sty, His3:CG33830, His3:CG33827, His3:CG33824, His3:CG33821, His3:CG33818, yin, LanB2, CG2930, Mef2, ppl, Hsp70Ba, tara, Gdap2, Sf3a1, Irc, opa, Fkbp14, betaTub60D, IP3K1,
ftz-f1, Hexo2, lbe, aqz, E(spl)mbeta-HLH, Hr3, CG46321, gb, CG5815, nub, Reg-5, Hsp70Ab, Hsp70Aa, noc, CG1142, spi, CG6126, CG31287, rho, fz, ttk, Jheh2, Vha68-2, ps, en,
Ip6k, mamo, Irk1, CG46310, Moe, CG2246, CG13917, jim, pum, MFS14, mtd, hdly, ringer, CG31612, bun, mlt, bnl, bbg, ena, rgn, lola, Orp8, Inos, Gdh, Pde8,
mor, Hel89B, Atpalpha, Sox14, robo2, osp, Pdp1, vri, cpo, Sfp26Ad, Gpdh1, Dr, gish, GstE12, Paics, Ppa, Uba1, Mp, ap, numb, Pino, wnd, sgl, CG3036, Pak,
CG11791, GEFmeso, CG42697, sea, fabp, Lk6, Mrp4, vn, glob1, 18w, nero, CG1910, Meltrin, Pgk, aus, Bacc, PRL-1, CG46309, dve, Oatp74D, Msp300, Dif, skd, CG8635, Gadd45,
CG5455, CG9932, Pax, CG13085, Alp12, SMC1, Hsp68, sr, Nepl20, Nepl19, Mettl3, KrT95D, unc-5, gem, SoxN, IntS6, Hil, CG9945, CG46319, Rtel1, vg, pxb, Trpm, E5, fz2,
dnt, fng, Pcd, CG34296, bab2, Cys, Cortactin, CG8066, AnxB9, bowl, Pect, CG16972, CG9338, MtnA, CG8500, ph-d, tou, CG14253, aop, DnaJ-1, HmgD, Nadk1a, CG5916, Mic26-27, CG42747,
CG17834, red, Glyp, Cyt-b5-r, CG4259, CG17928, Thor, MED25, Hs6st, GstD1, Eip75B, Df31, Synj, Tm1, Der-1, lolal, CG13252, His2B:CG33868, His2A:CG33865, His2A:CG33862, His2A:CG33850, His2A:CG33847, His2A:CG33844, His2A:CG33841, His2A:CG33838,
His2A:CG33835, His2A:CG33832, Trl, zfh1, Galt, tna, Myd88, Mbs, REPTOR, sba, cbt, CG31141, Hipk, Cypl, puc, Plp, Or71a, stg, CG45544, mfrn, apt, Gp93, yuri, PolA2, CG31064,
yip2, comm2, Fili, l(2)34Fd, Rab14, Pits, subdued, grn, p, Reg-2, CG8036, wun, CG8155, Arf6, Spn27A, Mec2, CG34310, Tpst, Sfxn1-3, GstD4, GstD3, GstD2, CG46311, CAP, dl,
Vps16A, TrpRS, Rgl, CG42524, Ppn, trx, rdx, blot, Pdcd4, Bcat, Argk1, SPoCk, Men, nrv1, Akap200, Polr1D, Mmp1, CG31145, Ugt317A1, Act5C, TppII, Ste:CG33247, Ste:CG33243, Ste:CG33239, Ste:CG33238,
Ste:CG33237, ND-MWFE, mura, RnpS1, Pepck1, CG45087, yki, emp, MFS10, Gpat4, CG3829, Mur2B, Baldspot, sra, kek1, Bin1, zormin, tx, scaf, capt, Tango14, Ptp99A, NFAT, Drgx, CG8925,
CG13891, sick, Snx27, RhoL, Oat, cu, Tpi, CrebA, CG6966, emc, aru, E2f1, Dscam1, Zasp52, Dgk, CG42663, AGO2, Svil, px, mbl, Usp47, Sirt2, CG4360, bchs, Syx1A,
Rsbp15, ITP, CG4860, NK7.1, CG11788, CG10444, by, CG10433, mrj, Traf4, Hsp83, Fbl6, CG14965, trh, mirr, jp, Rbfox1, Ptx1, Liprin-gamma, elB, Tl, sqz, moody, CG33791, CG18170,
CG12104, kl-5, Vti1b, Vha100-2, Exn, Atxn7, osa, udd, E(spl)m3-HLH, Cul4, upSET, shn, Nprl3, Jupiter, CG8306, CG14710, CG13631, spin, Elp6, Samuel, Dic1, CG33640, tefu, Hsc70-4, Diap1,
CPT2, Rdh1, Indy, CG6333, CG11686, Ace, fal, Tig, Kdm2, Fic, kuz, inv, Strica, Pdk1, L, Fen1, Dek, Cyp4e2, B4, Nelf-A, CG3337, Wdr92, Prestin, CG5674, CG31038,
Sirt1, DnaJ-H, AGBE, gpp, Dmtn, CG1907, CG46398, CG5953, upd3, MESR6, Lac, Sin3A, pAbp, kibra, cv-c, ast, S, CG18766, trbl, dlt, aux, alpha-Spec, Cdc37, CG31516, Pdrg1,
Pal1, CG10914, capu, Trx2, CG32369, fy, emb, PGRP-SA, CG6154, Ald1, cic, PAN3, Hsp26, CG32486, CG12768, mld, ro, cno, T48, RpL37A, CG5151, ph-p, alphaTub84B, Tailor, Sema5c,
NHP2, His1:CG33864, His1:CG33849, His1:CG33846, His1:CG33843, His1:CG33840, His1:CG33837, His1:CG33804, CG8468, Unc-115a, Mkp3, CG9663, scrib, plum, GLS, Fkbp12, AANATL4, nsl1, c(3)G, ScsbetaA, Acyp2, lap, Tep4, CG10055, Col4a1,
CG7920, brwl, lig, Gyc76C, CG42637
